Organism: Mus musculus
Source: Alliance of Genome Resources disease annotations
Evidence codes: IEA electronic annotation

Associated genes (1):
- Ccdc22 (coiled-coil domain containing 22): implicated via orthology, IEA based on CCDC22 (Hsa)

Disease: Ritscher-Schinzel syndrome 2
A Ritscher-Schinzel syndrome that has material basis in mutation in the CCDC22 gene on chromosome Xp11.
Identifier: DOID:0060572
Synonyms: CCDC22-RELATED CONDITION; RTSC2
Parent terms: is a Ritscher-Schinzel syndrome; is a X-linked recessive disease; is a intellectual disability
